dihydrofolate reductase activity
Candidozyma auris, Gene Ontology annotations

Catalysis of the reaction: 5,6,7,8-tetrahydrofolate + NADP+ = 7,8-dihydrofolate + NADPH + H+.

Identifier: GO:0004146
Synonyms: dihydrofolate reduction
Parent terms: is a oxidoreductase activity, acting on the CH-NH group of donors, NAD or NADP as acceptor
Aspect: molecular function
Evidence codes: IEA electronic annotation

Genes annotated directly (1):
- CJI97_000874: enables, IEA
